GO term: glutamate-gated receptor activity
Species: Macaca mulatta
Database: Gene Ontology annotations
Description: Catalysis of the transmembrane transfer of an ion by a channel that opens when glutamate has been bound by the channel complex or one of its constituent parts.
Identifier: GO:0004970
Synonyms: ionotropic glutamate receptor activity
Parent terms: is a dicarboxylic acid transmembrane transporter activity; is a glutamate receptor activity; is a amino acid transmembrane transporter activity; is a transmitter-gated monoatomic ion channel activity
Child terms with annotated genes: AMPA glutamate receptor activity (6); NMDA glutamate receptor activity (7); kainate selective glutamate receptor activity (5); glutamate-gated calcium ion channel activity (6)
Aspect: molecular function
Evidence codes: IEA electronic annotation

Genes annotated directly (1):
- GRIK5 (glutamate ionotropic receptor kainate type subunit 5): contributes to, IEA

Genes annotated directly: enables, IEA (7):
- GRIA1 (glutamate ionotropic receptor AMPA type subunit 1)
- GRIA2 (glutamate ionotropic receptor AMPA type subunit 2)
- GRIA3 (glutamate ionotropic receptor AMPA type subunit 3)
- GRIA4 (glutamate ionotropic receptor AMPA type subunit 4)
- GRIK2 (glutamate ionotropic receptor kainate type subunit 2)
- GRIK3 (glutamate ionotropic receptor kainate type subunit 3)
- GRIN2D (glutamate ionotropic receptor NMDA type subunit 2D)

Further genes annotated to more specific terms (10):
- GRIK4 (glutamate ionotropic receptor kainate type subunit 4)
- GRID2 (glutamate ionotropic receptor delta type subunit 2)
- GRIN3A (glutamate ionotropic receptor NMDA type subunit 3A)
- GRIK1 (glutamate ionotropic receptor kainate type subunit 1)
- GRIN2C (glutamate ionotropic receptor NMDA type subunit 2C)
- GRIN2A (glutamate ionotropic receptor NMDA type subunit 2A)
- GRIN1 (glutamate ionotropic receptor NMDA type subunit 1)
- GRIN3B (glutamate ionotropic receptor NMDA type subunit 3B)
- GRIN2B (glutamate ionotropic receptor NMDA type subunit 2B)
- GRID1 (glutamate ionotropic receptor delta type subunit 1)
